Organism: Homo sapiens
Source: miEAA, GO Annotations indirect mature

microRNAs (14):
- hsa-miR-1258
- hsa-miR-128-3p
- hsa-miR-1915-3p
- hsa-miR-221-5p
- hsa-miR-346
- hsa-miR-3918
- hsa-miR-4512
- hsa-miR-4685-5p
- hsa-miR-660-3p
- hsa-miR-6764-5p
- hsa-miR-6791-3p
- hsa-miR-6829-3p
- hsa-miR-6837-5p
- hsa-miR-8073

microRNA set: regulation of collagen fibril organization (GO:1904026)
